Organism: Homo sapiens
Source: Harmonizome dataset HMDB Metabolites of Enzymes
Set type: metabolite
Association: protein-metabolite associations by manual literature curation
Measurement: association by literature curation

Genes (108):
AGK, AKAP13, ARAF, ARHGAP29, ARHGAP45, ARHGEF2, ARHGEF28, AWAT1, AWAT2, BRAF, CDC42BPA, CDC42BPB, CDC42BPG, CDIPT, CDS1, CDS2, CEL, CHPT1, CIT, DAGLA, DAGLB, DEF8, DGAT1, DGAT2, DGAT2L6,
DGKA, DGKB, DGKD, DGKE, DGKG, DGKH, DGKI, DGKK, DGKQ, GAL3ST1, GMIP, KSR1, KSR2, LIPC, LIPE, LIPF, LIPG, LPL, MOGAT1, MOGAT2, MOGAT3, MYO9B, PCYT1A, PGS1, PITPNM1,
PLCB1, PLCB2, PLCB3, PLCB4, PLCD1, PLCD3, PLCD4, PLCE1, PLCG1, PLCG2, PLCH1, PLCH2, PLCZ1, PLEKHM1, PLEKHM3, PLPP1, PLPP2, PLPP3, PNLIP, PNLIPRP1, PNLIPRP2, PNLIPRP3, PNPLA2, PNPLA3, PNPLA4,
PRKCA, PRKCB, PRKCD, PRKCE, PRKCG, PRKCH, PRKCI, PRKCQ, PRKCZ, PRKD1, PRKD2, PRKD3, RAF1, RAPGEF2, RASGRP1, RASGRP2, RASGRP4, RASSF1, ROCK1, ROCK2, SGMS1, SGMS2, SLC27A1, STAC3, TNS2,
TRPC3, TRPC6, TRPC7, UNC13A, UNC13B, UNC13C, VAV2, VAV3

Set: DG(20:4n6/0:0/18:4n3)
Link: http://www.hmdb.ca/metabolites/HMDB56337
